Module: Hox cluster V (M96)
Species: Homo sapiens
Database: Blood transcription modules (Li and others, 2014)

Genes (10):
CPNE8, HOXA11, HOXA2, HOXA4, HOXA9, HOXB2, HOXB3, HOXB7, NKX2-3, PRDM16
